Organism: Drosophila melanogaster
Source: Alliance of Genome Resources disease annotations
Evidence codes: IEA electronic annotation

Associated genes (7):
- CG7497 (uncharacterized protein): implicated via orthology, IEA based on Ptger2 (Rno)
- Cyp312a1 (Cytochrome P450 312a1): implicated via orthology, IEA based on CYP19A1 (Hsa)
- Cyp4ad1 (Cytochrome P450 4ad1): implicated via orthology, IEA based on CYP19A1 (Hsa)
- disco (disconnected): implicated via orthology, IEA based on BNC2 (Hsa)
- disco-r (disco-related): implicated via orthology, IEA based on BNC2 (Hsa)
- Nos (Nitric oxide synthase): marker via orthology, IEA based on Nos1 (Rno)
- rl (rolled): marker via orthology, IEA based on Mapk1 (Rno)

Further genes annotated to more specific terms (5):
Dop1R2, Sod2, sima, 5-HT2B, key

Disease: urethral obstruction
Partial or complete blockage in any part of the URETHRA that can lead to difficulty or inability to empty the URINARY BLADDER. It is characterized by an enlarged, often damaged, bladder with frequent urges to void.
Identifier: DOID:12577
Synonyms: obstruction of urethra; urethral obstructions
Parent terms: is a urinary tract obstruction; is a urethral disease
Child terms with annotated genes: bladder neck obstruction (8)
